# cellular response to BMP stimulus

Organism: Gallus gallus
Source: Gene Ontology annotations
Aspect: biological process
Evidence codes: IDA direct assay; IEA electronic annotation; IEP expression pattern; ISA sequence alignment

Any process that results in a change in state or activity of a cell (in terms of movement, secretion, enzyme production, gene expression, etc.) as a result of a bone morphogenetic protein (BMP) stimulus.

Genes annotated directly (3):
- ATVR1 (serine/threonine-protein kinase receptor): involved in, IEA; ISA PMID:10885742
- SCX (scleraxis bHLH transcription factor): involved in, IEP PMID:11585810
- SOX9 (SRY-box 9): involved in, IDA PMID:10340758; IDA PMID:23382206

Genes annotated directly: involved in, IEA (12):
- ADAMTS7 (ADAM metallopeptidase with thrombospondin type 1 motif 7)
- BMP4 (bone morphogenetic protein 4)
- HEYL (hes related family bHLH transcription factor with YRPW motif like)
- BMPR2 (bone morphogenetic protein receptor type 2)
- BMP7 (bone morphogenetic protein 7)
- BMP2 (bone morphogenetic protein 2)
- BMP6 (bone morphogenetic protein 6)
- BMPR1A (bone morphogenetic protein receptor type 1A)
- ADAMTS12 (ADAM metallopeptidase with thrombospondin type 1 motif 12)
- SFRP1 (secreted frizzled related protein 1)
- BMPR1B (bone morphogenetic protein receptor type 1B)
- LOC101751669 (hemojuvelin-like)

Further genes annotated to more specific terms (34):
A0A8V0YHH6, A0A8V0ZRX3, ACVRL1, ATF2, BMP10, BMP5, BMP8A, CHRD, DDX5, DLX5, FAM83G, GDF2, GDF5, GDF6, HIVEP1, LEFTY1, LOC121108244, MSX1, NFIA, NOG, PDCD4, RGMA, SCUBE1, SCUBE2, SCUBE3,
SLC39A5, SMAD10, SMAD4, SMAD5, SMAD6, SMAD9, SOSTDC1, WNT1, WNT3A

Identifier: GO:0071773
Synonyms: cellular response to bone morphogenetic protein stimulus
Parent terms: is a cellular response to growth factor stimulus; is a response to BMP
Child terms with annotated genes: BMP signaling pathway (43)
